Kinase: ACVR2A (activin A receptor type 2A)
Species: Homo sapiens
Database: KEA3, PhosphoNetworks.rawKSI library
Content: substrates found on protein microarrays (PhosphoNetworks)

Substrates (15):
- FGR (FGR proto-oncogene, Src family tyrosine kinase)
- GPBP1 (GC-rich promoter binding protein 1)
- PDS5A (PDS5 cohesin associated factor A)
- CD99L2 (CD99 molecule like 2)
- CSRP3 (cysteine and glycine rich protein 3)
- UBE2L3 (ubiquitin conjugating enzyme E2 L3)
- NFATC4 (nuclear factor of activated T cells 4)
- GNA12 (G protein subunit alpha 12)
- CHEK1 (checkpoint kinase 1)
- MTA1 (metastasis associated 1)
- AFF4 (ALF transcription elongation factor 4)
- SOX10 (SRY-box transcription factor 10)
- ZEB2 (zinc finger E-box binding homeobox 2)
- HSFX1 (heat shock transcription factor family, X-linked 1)
- UHMK1 (U2AF homology motif kinase 1)
